Gene set: pigc
Species: Homo sapiens
Database: Harmonizome dataset GeneRIF Biological Term Annotations
Description: phosphatidylinositol glycan anchor biosynthesis, class C. This gene encodes an endoplasmic reticulum associated protein that is involved in glycosylphosphatidylinositol (GPI) lipid anchor biosynthesis. The GPI lipid anchor is a glycolipid found on many blood cells and serves to anchor proteins to the cell surface. The encoded protein is one subunit of the GPI N-acetylglucosaminyl (GlcNAc) transferase that transfers GlcNAc to phosphatidylinositol (PI) on the cytoplasmic side of the endoplasmic reticulum. Two alternatively spliced transcripts that encode the same protein have been found for this gene. A pseudogene on chromosome 11 has also been characterized. [provided by RefSeq, Jul 2008] (NCBI Entrez Gene Database, 5279)
Set type: biological term
Association: gene-biological term associations from literature-supported statements describing functions of genes
Measurement: association by literature curation

Genes (6):
- GRB14 (growth factor receptor bound protein 14)
- PIGC (phosphatidylinositol glycan anchor biosynthesis class C)
- STAB1 (stabilin 1)
- TBX15 (T-box transcription factor 15)
- WARS1 (tryptophanyl-tRNA synthetase 1)
- ZNRF3 (zinc and ring finger 3)
